NAD+-protein-tyrosine ADP-ribosyltransferase activity
Homo sapiens, Gene Ontology annotations

Catalysis of the reaction: L-tyrosyl-[protein] + NAD+ = H+ + nicotinamide + O-(ADP-D-ribosyl)-L-tyrosyl-[protein].

Identifier: GO:0140808
Parent terms: is a NAD+-protein mono-ADP-ribosyltransferase activity
Aspect: molecular function
Evidence codes: IDA direct assay; IEA electronic annotation

Genes annotated directly (1):
- PARP1 (poly(ADP-ribose) polymerase 1): enables, IDA PMID:29954836; IDA PMID:30257210; IEA
